# 2-methoxy-6-polyprenyl-1,4-benzoquinol methyltransferase activity

Organism: Bos taurus
Source: Gene Ontology annotations
Aspect: molecular function
Evidence codes: IBA biological aspect of ancestor; IEA electronic annotation; ISS sequence or structural similarity

Catalysis of the reaction: a 2-methoxy-6-all-trans-polyprenyl-1,4-benzoquinol + S-adenosyl-L-methionine = a 6-methoxy-3-methyl-2-all-trans-polyprenyl-1,4-benzoquinol + S-adenosyl-L-homocysteine + H+.

Genes annotated directly (1):
- COQ5 (coenzyme Q5, methyltransferase): enables, IEA; ISS (has input 2-decaprenyl-6-methoxyhydroquinone; has output 2-decaprenyl-6-methoxy-3-methylhydroquinone; part of ubiquinone biosynthetic process); IBA

Identifier: GO:0008425
Synonyms: 2-polyprenyl-6-methoxy-1,4-benzoquinone methylase activity; 2-polyprenyl-6-methoxy-1,4-benzoquinone methyltransferase activity; coenzyme Q biosynthesis methyltransferase activity; coenzyme Q biosynthetic process methyltransferase activity
Parent terms: is a C-methyltransferase activity
